Organism: Homo sapiens
Source: Enrichr library Elsevier Pathway Collection
Set type: genes taking part in a curated pathway
Resource: http://www.transgene.ru/disease-pathways/

Genes (64):
ABCB1, ADGRE1, ANPEP, C5AR1, CALR, CCR2, CD14, CD164, CD19, CD200R1, CD22, CD244, CD274, CD300A, CD33, CD34, CD38, CD40LG, CD63, CD69, CD7, CD9, CR1, CR2, CRLF2,
CXCR1, CXCR2, CXCR4, CYSLTR1, CYSLTR2, ENPP3, FCER1A, FCER1G, FCGR1A, FCGR2A, FCGR2B, FLT3, FPR1, HAVCR2, HRH1, HRH2, ICAM1, IL2RA, IL33R, IL4R, ITGA2, ITGA4, ITGAL, ITGAM, ITGB1,
ITGB2, KDR, KIT, LAMP1, LGALS3, MC1R, NCAM1, NTRK1, PDCD1, PRG2, PTPRC, SELPLG, TLR4, TPT1

Set: Myeloblast -> Neutrophil Surface Expression Markers
